# ZNF790 (zinc finger protein 790)

Organism: Homo sapiens
Source: ChEA3, GTEx co-expression library
Content: the 300 genes whose expression follows the factor's most closely across GTEx samples

Co-expressed genes (300):
ZNF527, ZNF420, ZNF197, ZNF225, ZNF283, ZNF614, ARL14EP, METTL15, DNAAF10, ZNF17, GIN1, ZFP30, ZSCAN20, ZNF567, ALKBH8, ZNF501, ZNF573, ZNF568, ZNF132, ZNF221, ZSCAN21, TYW3, TIGD7, YAE1, CASP8AP2,
ANAPC10, ERCC4, ZNF570, ZNF84, PEX12, ZNF322, ICE1, ZNF566, WDCP, GTPBP10, PTCD2, DNAJC24, THAP1, ZNF879, ZNF585A, GEMIN2, ZNF582, PCGF6, KIAA1586, ZNF569, ZNF565, ZNF583, POLK, ZNF45, ZNF891,
ZKSCAN8P1, PURA, FERRY3, ERCC8, KRR1, WDR89, ZNF354C, ZCCHC4, EEF1AKMT1, ZNF268, ZBED8L, OSGEPL1, ZNF507, APOOL, MTX3, TRMT61B, THAP6, RBM41, FAM133B, MTERF3, MBTPS2, GLMN, ZFP82, TEFM, PARS2,
ZNF337-AS1, ZNF181, SENP8, HMGN3-AS1, ZNF112, ZSCAN12, FAM185A, ZNF461, RAB30-DT, ZNF148, NUDT6, ZNF639, TRMT5, OBI1, ZNF234, ZNF175, ZNF260, ZNF253, ZNF772, ZCCHC9, OTUD6B, DUS4L, CWC27, SLC25A46, UBE3A,
GNPDA2, ESF1, PRIMPOL, MTDH, ZNF383, RAB3GAP2, TRIM32, SATL1, MTNAP1, C10orf88, ZFP37, ZNF644, SDAD1P1, UTP23, NKAPD1, KLHL27, NUFIP1, TTC33, ANKRD26, TTF1, ZBTB38, KLHL20, MTERF1, RIOK2, BAZ1B,
ZNF623, INTS2, FBXO22, MRPS31, METTL18, RAD50, ZIK1, YY2, CEP20, GSTCD, COPS2, LIPT1, GEMIN6, ZNF567-DT, PPP2R5E, ZKSCAN2, ZNF227, WBP4, CDC5L, SRR, ZC3H12C, TSTD3P, RBM27, ZRANB3, UBXN2A,
ZSCAN23, EFR3A, ZZZ3, NAA30, VEZT, RFXAP, MAP10, CNOT4, LRRC40, MTREX, USP14, GPALPP1, RALGAPA1P1, SNHG21, RAD1, ZNF146, ZNF594, UPF2, ZNF235, MED1, METTL16, NARS2, ZKSCAN5, ASNSD1, PGBD4,
ZNG1B, MSANTD4, ZBTB6, ZNF35, GCFC2, RDH14, DCAF17, ZNF625, ZNF287, DNAAF2, ZNF214, ARMC1, POLR1F, ZNF674, DHX29, AIMP1, PHAX, ZNF555, UQCC6, MNAT1, POT1, CNOT7, RMND1, CEP57L1, ZNF70,
ZXDA, ESCO1, CUL2, LINC00662, C17orf75, AP4E1, ZNF572, ZNF626, ZNF286A, SPIN3, CFAP418, SYNJ2BP, DSCC1, ZNF543, ANAPC1, LINC00630, KRIT1, ZNF502, UBE3D, METAP2, ZNF180, RPF2, DCLRE1A, NANP, DNAJC9-AS1,
ZNF510, ERCC6L2, CUL5, MCPH1, FAM227B, NAA35, METTL14, ZNF32-AS2, SRFBP1, PAIP1, CMIP, TIPIN, RXYLT1, GPN3, ZNF485, ALG11, TSTD2, SUCLG2-DT, METTL2A, CDC27, FAM218A, PET117, SP2-AS1, USP16, ZNF491,
EIF2S1, ORC3, ALG10B, MRPL39, TMEM267, VPS37A, IMMP2L, NAA15, JRKL, NOC3L, ELAVL1, PPAT, CDC23, DIS3, AIRIM, ZC3HC1, HDIP1, GTPBP8, RPRD2, ZNF620, CHM, TIMM23B, MRPL1, DNAJC21, CCDC51,
ZNF790-AS1, ZCCHC10, QNG1, MIX23, NDUFAF2, USP45, LCMT2, TFB1M, ZNF480, ZNF542P, MRPL46, ZNF805, UTP14C, POMK, BIVM, CHAMP1, LINC00471, SHQ1, TAF1A, GUSBP5, TRMT10A, RNASEH1, ZNF670-ZNF695, IMMP1L, ABCB10
